# endoplasmic reticulum calcium ion homeostasis (GO:0032469)

Organism: Homo sapiens
Source: miEAA, GO Annotations indirect mature

microRNAs (368):
hsa-let-7a-5p, hsa-let-7b-5p, hsa-let-7c-5p, hsa-let-7d-5p, hsa-let-7e-5p, hsa-let-7f-5p, hsa-let-7g-5p, hsa-let-7i-5p, hsa-miR-1-3p, hsa-miR-100-5p, hsa-miR-103a-3p, hsa-miR-106a-3p, hsa-miR-106a-5p, hsa-miR-106b-5p, hsa-miR-122-5p, hsa-miR-1226-3p, hsa-miR-1227-3p, hsa-miR-1237-3p, hsa-miR-1245b-3p, hsa-miR-1248, hsa-miR-1250-3p, hsa-miR-1251-5p, hsa-miR-1252-5p, hsa-miR-1255b-2-3p, hsa-miR-1257,
hsa-miR-125a-3p, hsa-miR-125a-5p, hsa-miR-125b-5p, hsa-miR-126-3p, hsa-miR-1272, hsa-miR-1273h-5p, hsa-miR-1277-5p, hsa-miR-128-3p, hsa-miR-1284, hsa-miR-1285-3p, hsa-miR-1289, hsa-miR-1292-3p, hsa-miR-130a-3p, hsa-miR-130b-3p, hsa-miR-130b-5p, hsa-miR-133a-3p, hsa-miR-135a-5p, hsa-miR-136-5p, hsa-miR-139-5p, hsa-miR-142-3p, hsa-miR-143-3p, hsa-miR-146a-5p, hsa-miR-146b-5p, hsa-miR-148a-3p, hsa-miR-148b-3p,
hsa-miR-149-5p, hsa-miR-153-3p, hsa-miR-153-5p, hsa-miR-155-5p, hsa-miR-15a-3p, hsa-miR-15a-5p, hsa-miR-15b-5p, hsa-miR-16-1-3p, hsa-miR-16-5p, hsa-miR-17-5p, hsa-miR-181a-5p, hsa-miR-181b-5p, hsa-miR-181c-5p, hsa-miR-181d-5p, hsa-miR-182-5p, hsa-miR-1827, hsa-miR-183-5p, hsa-miR-184, hsa-miR-185-5p, hsa-miR-186-5p, hsa-miR-18a-5p, hsa-miR-190a-3p, hsa-miR-190b-5p, hsa-miR-1914-3p, hsa-miR-1915-3p,
hsa-miR-192-5p, hsa-miR-195-5p, hsa-miR-196a-3p, hsa-miR-196a-5p, hsa-miR-196b-5p, hsa-miR-197-3p, hsa-miR-1976, hsa-miR-200b-3p, hsa-miR-200c-3p, hsa-miR-203b-3p, hsa-miR-204-5p, hsa-miR-205-5p, hsa-miR-206, hsa-miR-20a-5p, hsa-miR-20b-3p, hsa-miR-21-5p, hsa-miR-211-5p, hsa-miR-2114-5p, hsa-miR-2116-5p, hsa-miR-214-3p, hsa-miR-215-5p, hsa-miR-216b-3p, hsa-miR-22-5p, hsa-miR-221-3p, hsa-miR-221-5p,
hsa-miR-222-3p, hsa-miR-223-5p, hsa-miR-224-5p, hsa-miR-24-2-5p, hsa-miR-24-3p, hsa-miR-25-3p, hsa-miR-2681-3p, hsa-miR-26a-1-3p, hsa-miR-26b-5p, hsa-miR-298, hsa-miR-29a-3p, hsa-miR-29b-3p, hsa-miR-29c-3p, hsa-miR-301a-3p, hsa-miR-301b-3p, hsa-miR-3064-3p, hsa-miR-3064-5p, hsa-miR-30a-5p, hsa-miR-30b-3p, hsa-miR-30b-5p, hsa-miR-30c-1-3p, hsa-miR-30c-2-3p, hsa-miR-30c-5p, hsa-miR-30d-5p, hsa-miR-30e-5p,
hsa-miR-31-5p, hsa-miR-3133, hsa-miR-3135b, hsa-miR-3145-5p, hsa-miR-3157-3p, hsa-miR-3163, hsa-miR-3171, hsa-miR-3173-3p, hsa-miR-3183, hsa-miR-3184-5p, hsa-miR-3185, hsa-miR-3187-5p, hsa-miR-32-5p, hsa-miR-325, hsa-miR-329-3p, hsa-miR-331-3p, hsa-miR-335-5p, hsa-miR-33b-5p, hsa-miR-34a-3p, hsa-miR-34a-5p, hsa-miR-34b-3p, hsa-miR-34b-5p, hsa-miR-34c-5p, hsa-miR-3606-5p, hsa-miR-361-3p,
hsa-miR-3614-5p, hsa-miR-362-3p, hsa-miR-3622a-3p, hsa-miR-3622b-3p, hsa-miR-3622b-5p, hsa-miR-363-3p, hsa-miR-3652, hsa-miR-365a-3p, hsa-miR-365b-3p, hsa-miR-3664-3p, hsa-miR-3666, hsa-miR-367-3p, hsa-miR-3679-3p, hsa-miR-3689a-3p, hsa-miR-3689b-3p, hsa-miR-3689c, hsa-miR-373-3p, hsa-miR-374c-5p, hsa-miR-375-3p, hsa-miR-376c-3p, hsa-miR-377-5p, hsa-miR-378a-3p, hsa-miR-378j, hsa-miR-3927-3p, hsa-miR-3929,
hsa-miR-3940-5p, hsa-miR-3941, hsa-miR-3942-3p, hsa-miR-3945, hsa-miR-410-3p, hsa-miR-412-3p, hsa-miR-423-3p, hsa-miR-423-5p, hsa-miR-4252, hsa-miR-4253, hsa-miR-4280, hsa-miR-4281, hsa-miR-4284, hsa-miR-429, hsa-miR-4292, hsa-miR-4295, hsa-miR-4300, hsa-miR-4308, hsa-miR-4310, hsa-miR-4423-5p, hsa-miR-4425, hsa-miR-4430, hsa-miR-4433a-3p, hsa-miR-4450, hsa-miR-4451,
hsa-miR-4458, hsa-miR-4474-5p, hsa-miR-4478, hsa-miR-448, hsa-miR-4486, hsa-miR-4495, hsa-miR-449a, hsa-miR-4500, hsa-miR-4506, hsa-miR-4507, hsa-miR-451a, hsa-miR-4537, hsa-miR-454-3p, hsa-miR-455-3p, hsa-miR-4649-3p, hsa-miR-4649-5p, hsa-miR-4659a-3p, hsa-miR-4659b-3p, hsa-miR-4676-5p, hsa-miR-4677-5p, hsa-miR-4680-5p, hsa-miR-4707-5p, hsa-miR-4710, hsa-miR-4722-5p, hsa-miR-4723-3p,
hsa-miR-4726-3p, hsa-miR-4733-3p, hsa-miR-4753-3p, hsa-miR-4768-3p, hsa-miR-4768-5p, hsa-miR-4781-5p, hsa-miR-4786-3p, hsa-miR-4789-3p, hsa-miR-4790-3p, hsa-miR-4793-3p, hsa-miR-4794, hsa-miR-4797-5p, hsa-miR-484, hsa-miR-485-5p, hsa-miR-494-3p, hsa-miR-497-5p, hsa-miR-5000-5p, hsa-miR-500a-3p, hsa-miR-5011-5p, hsa-miR-503-5p, hsa-miR-504-3p, hsa-miR-504-5p, hsa-miR-508-5p, hsa-miR-510-5p, hsa-miR-5100,
hsa-miR-511-3p, hsa-miR-517-5p, hsa-miR-5189-5p, hsa-miR-5194, hsa-miR-5197-5p, hsa-miR-548a-3p, hsa-miR-548ar-3p, hsa-miR-548az-3p, hsa-miR-548e-3p, hsa-miR-548f-3p, hsa-miR-5582-3p, hsa-miR-5586-3p, hsa-miR-5587-3p, hsa-miR-5591-3p, hsa-miR-5591-5p, hsa-miR-562, hsa-miR-568, hsa-miR-5690, hsa-miR-575, hsa-miR-6073, hsa-miR-6086, hsa-miR-6090, hsa-miR-612, hsa-miR-615-3p, hsa-miR-619-3p,
hsa-miR-628-3p, hsa-miR-630, hsa-miR-6499-3p, hsa-miR-6500-3p, hsa-miR-6501-5p, hsa-miR-6504-3p, hsa-miR-6504-5p, hsa-miR-651-3p, hsa-miR-6512-3p, hsa-miR-6516-5p, hsa-miR-655-3p, hsa-miR-660-5p, hsa-miR-661, hsa-miR-664a-5p, hsa-miR-665, hsa-miR-671-5p, hsa-miR-6720-5p, hsa-miR-6726-5p, hsa-miR-6729-3p, hsa-miR-6729-5p, hsa-miR-6734-5p, hsa-miR-6738-5p, hsa-miR-6741-3p, hsa-miR-6746-5p, hsa-miR-6747-3p,
hsa-miR-6754-3p, hsa-miR-6757-3p, hsa-miR-6763-3p, hsa-miR-6764-5p, hsa-miR-6765-3p, hsa-miR-6769b-3p, hsa-miR-6771-5p, hsa-miR-6779-5p, hsa-miR-6780a-5p, hsa-miR-6787-3p, hsa-miR-6788-5p, hsa-miR-6791-5p, hsa-miR-6807-5p, hsa-miR-6808-5p, hsa-miR-6809-3p, hsa-miR-6815-3p, hsa-miR-6817-3p, hsa-miR-6819-3p, hsa-miR-6827-5p, hsa-miR-6831-5p, hsa-miR-6833-3p, hsa-miR-6839-5p, hsa-miR-6840-3p, hsa-miR-6849-3p, hsa-miR-6860,
hsa-miR-6862-5p, hsa-miR-6868-3p, hsa-miR-6873-3p, hsa-miR-6875-3p, hsa-miR-6877-3p, hsa-miR-6884-3p, hsa-miR-6884-5p, hsa-miR-6886-3p, hsa-miR-6889-3p, hsa-miR-6891-5p, hsa-miR-6893-5p, hsa-miR-7-5p, hsa-miR-708-5p, hsa-miR-7110-3p, hsa-miR-7151-3p, hsa-miR-7153-5p, hsa-miR-7157-5p, hsa-miR-7158-3p, hsa-miR-7160-5p, hsa-miR-744-3p, hsa-miR-759, hsa-miR-766-3p, hsa-miR-7703, hsa-miR-7851-3p, hsa-miR-7977,
hsa-miR-8073, hsa-miR-8485, hsa-miR-874-3p, hsa-miR-887-5p, hsa-miR-9-5p, hsa-miR-920, hsa-miR-92a-1-5p, hsa-miR-92a-3p, hsa-miR-92b-3p, hsa-miR-93-5p, hsa-miR-935, hsa-miR-938, hsa-miR-939-3p, hsa-miR-940, hsa-miR-944, hsa-miR-96-3p, hsa-miR-96-5p, hsa-miR-98-5p
